polycystic liver disease 1
Rattus norvegicus, Rat Genome Database disease ontology annotations

A polycystic disease characterized by the presence of multiple liver cysts of biliary epithelial origin that has material basis in heterozygous mutation in the PRKCSH gene on chromosome 19p13.

Identifier: DOID:0060980
Synonyms: Isolated autosomal dominant polycystic liver disease; Isolated polycystic liver disease; PCLD1; polycystic liver disease 1 with or without kidney cysts; PRKCSH-RELATED CONDITION
Parent terms: is a polycystic liver disease
Evidence codes: IAGP association of genotype and phenotype; IEP expression pattern; IMP mutant phenotype; ISO sequence orthology

Genes annotated directly (5):
- Hdac6 (histone deacetylase 6): IEP PMID:24434010; ISO PMID:24434010 | treatment, IMP PMID:24434010
- Lrp5 (LDL receptor related protein 5): susceptibility, IAGP PMID:24706814
- Pkhd1 (PKHD1 ciliary IPT domain containing fibrocystin/polyductin): ISO from ClinVar PMID:1189128
- Prkcsh (PRKCSH beta subunit of glucosidase II): ISO from OMIM; ISO from ClinVar PMID:12529853; ISO PMID:15057895
- Sec63 (SEC63 protein translocation regulator): ISO from ClinVar PMID:25741868
